StemCell_Bhattacharya05_2471genes
Homo sapiens, GeneSigDB

Supplementary Table 1Sb. Over expression of genes (>= 2 fold) in Pooled hESC compared to huURNA

Tissue: Stem Cell
Study organism: Human
Platform: Agilent_Human1A
Source paper: PMID 16207381, Table1Sb1

Genes (2154):
KARS1, WWP1, ASPM, CNOT10, DNAAF5, CCDC88A, HYCC1, POLG2, EPRS1, GLTP, LYPLA1, GPR160, ARPP19, PUM3, CHERP, CXCL6, USP39, CLTC, GRHL2, TNC, CCDC90B, NSMCE4A, JPT1, RHEB, DST,
NEIL3, ZFP64, HTATSF1, PPP1CA, TGM3, COA5, DRAP1, PARD6G, PTPRZ1, PGK1, CEND1, RPS17, DLC1, TCEAL9, GOLGA4, BOP1, TFB2M, SNRPA1, PELI2, EPHA1, PYGB, ATP5MF, RHOT2, SP100, EPN1,
CENPE, ORC1, SALL2, DRD3, TTC19, KRT37, MDH1, MCM7, RNMT, GABRA1, NCAPD3, TUBA1B, MAL2, SUCLG2, ZNF880, MAP4K3, ARL5B, JMJD1C, MOCOS, PAXBP1, CEP128, FRAS1, MCM10, ATP4B, COPB2,
SLC25A40, INO80D, PEMT, EPHA7, PITPNC1, LINC00474, ITSN1, PALS1, IER2, TCEA1, BCL2L12, PA2G4, CSNK1A1, ZBTB14, RCN1, LIG3, MOB1B, BLMH, POLE2, CPE, TRDMT1, CYRIB, IFNA16, RASSF8, ZXDA,
IRF2BPL, VAX2, SERF1A, CCNB1, EHHADH, PCDH11X, ARIH1, MAPRE2, UPRT, ATG3, PPOX, MMP15, MFAP1, TNFRSF8, MED1, TTPA, ADAM18, WASHC2C, ZBTB3, FMO6P, SCG2, EIF3H, GFPT2, SNRPN, LCK,
IDH1, EXOSC2, RIOX1, SALL3, ITGA2B, FECH, GSAP, TACO1, HNRNPC, FN1, KRT81, DDX47, KDM4A, ELAVL4, EIF3B, ARHGEF19, COP1, DCAF4L1, BRWD1, PELI1, CPSF6, SNW1, RPS27, METTL14, MED31,
CPOX, LPAR4, TEDC2, ACSL3, SLC5A6, HNRNPL, ELP2, XKRY, DCTPP1, PSMD1, POC1A, IER3, WWC2, TOP3B, USP24, ZMAT4, ACTR2, RIF1, TMSB4X, CBX1, KLHL7, GALNT13, TDP2, IL17F, ANKRA2,
ZBED4, CACNG5, EIF4G2, APEX2, PSMB1, KCNH1, SCN5A, VDAC2, TMEM69, TMEM135, MATR3, NECAB2, SMG9, DAB1, PDCL, NOX3, ERLIN1, NKTR, PODXL, USP1, ZNF107, SLC75A1, ZNF83, DNAJB11, EIF3J,
WDR19, TAS2R5, CCDC74B, MIMS2, SMYD3, APEX1, PJA1, CWC22, PTPN3, CRABP2, CAMKMT, PNMT, ITGA4, SHLD2, HACD1, ZNF35, PDCD11, CEP290, MAD2L1BP, MRPL1, ATP5PD, KCMF1, NAPG, CEP192, PREP,
NPEPPS, FSD1, HTATIP2, ZNF134, SUGT1, C18orf32, FAM30A, SERPINB9, VGLL4, ERC2, CPSF3, ALAS2, ADA, GPN3, GORASP2, NR5A2, AZI2, IWS1, TFCP2, ZBTB25, STAMBP, UBA3, SOX1, INPP5F, RAB3GAP1,
NSD2, PLBD1, ARHGEF18, GMDS, NAMPT, PSMA3, U2SURP, ST18, RNASEH2A, COX7B, NBR2, TNFAIP8, TFAP4, PERP, HMGB3, CALU, ENO1, CAAP1, GINS2, WSB1, TGFB2, AQR, LGALS12, AC011477.2, HNRNPU,
SNAP29, GUSB, CPNE1, TBCA, HPS1, GSTCD, PCNP, SUCO, GRB7, LSM2, RPL13A, MYOZ3, ATR, CCDC197, FKBP1B, CDCA3, AC114812.5, CYP11B2, MAPK8, CDCA4, TCFL5, DTYMK, TPST2, MTF2, SALL4,
GNPAT, FGF2, TOP1, RCBTB1, AMMECR1, ATF1, RPS19, DNTTIP2, CSDE1, UHRF1, DEFB121, TBL1XR1, NDUFS5, C3orf52, PTK7, FKBP4, ANXA5, DSEL, TNFRSF12A, EDRF1, SLC25A3, RPL34, MRPL35, ACAT2, EIF5A,
RBM25, NEK6, SLC25A24, KLRC1, MRPS35, WDR55, TRIP13, CDT1, HECTD1, DBNDD1, TNIK, SH3BP4, DLEU1, LRRC47, GCFC2, COL6A1, ZNF155, VBP1, RBM34, SULT1A4, PCDHB3, MMP1, DCPH1, SALL1, NWD2,
TIMM9, MMD, LRRN1, GCSH, RPL28, YEATS2, ZNF827, RTTN, ARHGEF16, CDK4, DONSON, PSMA1, CEBPZ, POGK, NMU, SNRPF, FUT8, SCD, TXNDC16, EIF3C, INTS9, ANKRD10, RPRM, G3BP1, MNAT1,
SLC39A2, PHF20, TRIM16, MXRA7, PAX1, SPAG11B, KDM4B, ASNSD1, GYG2, SART3, MICB, GABRB1, PTTG2, FABP5, VANGL2, KLK8, RPS3, NME2, PUS1, RARS1, EIF5, FERMT1, CEP57, PSME4, BPIFB4,
THOC2, LAG3, AKT1, DNAJC28, BICD1, EAPP, SQLE, ATP6V1D, G2E3, ADRB2, DCAF17, HMMR, IFNAR1, SEPTIN7, EXOC4, PBX3, MYL11, ZNG1B, SPCS2, MED4, SLC38A1, HSPA9, HEPH, TGM5, SPATA6L,
WARS2, NANOG, CDK2AP1, GJA1, BCAT1, CYP26A1, HAS2, RSF1, DNAJC16, VAT1L, EDAR, FSCN1, ASMTL, MBIP, DPPA4, MCAT, RRS1, ADAM23, UHRF2, PPIA, TUSC3, STX3, ECI2, SH3PXD2B, ETV1,
DNAI7, VAV3, SLC13A4, KIAA1549, DIDO1, TPX2, IGDCC3, IQGAP2, PGM2, SFRP1, TNMD, UTP3, ADAM19, CDC25C, THYN1, FZR1, ZNF215, POLR3D, TBL2, MYH10, MTAP, RFX5, SNX24, POLD3, NPM1,
FTSJ1, PSMB5, ACOXL, CWC15, MAD2L2, RBM27, STK3, RCC2, RND3, MAP3K1, CCT4, HMG20A, ITGB3BP, FBXO22, SEC13, BTAF1, CNN2, MRPL28, GGCT, KIAA1586, NR2F6, POLR1D, FKBP3, SENP6, ERGIC2,
NARS2, ZFAND1, MUC3A, REL, MRPL39, PIR, FBN2, PMPCB, TIMM21, PRPF40A, IL22RA1, ERCC8, TARBP2, PSIP1, IARS2, ANP32A, GNL2, GLDC, GDF3, TRAPPC11, B3GNT7, AL109749.1, SLC25A10, POLR2K, ATM,
HSP90AA1, CCND2, HIKESHI, PARN, UBA6, AMPD1, LUC7L3, PLCB3, COPB1, PRKAB2, WDR33, EIF2S3, TMEM131L, EIF3F, WDR62, ATIC, CNIH4, BAMBI, PHIP, MBTD1, PSMC6, ATAD2, SLC35F2, DUS4L, RBBP6,
UBXN4, GIP, GREM1, ATXN3, DHX8, CCT8, LYRM4, TOMM20, GSPT2, SMARCA4, PIMREG, ARFGEF1, ENTPD2, DMXL2, PDS5A, CRLF3, LPCAT1, KCNB2, VAMP7, ZCCHC17, GCN1, SEC23IP, SPCS3, IMMT, PHF20L1,
ESRP2, EXOSC9, COL26A1, PGGHG, TACC3, CRMP1, F2RL1, PSMC2, SLC16A1, HACE1, PHC1, CS, HDAC8, SOX14, FASTKD4, PRP4K, DDX31, FKBP10, PPP1CB, PPP2R1B, USP9Y, KIF14, CNOT7, PDHB, EID3,
RAB28, RPL7, SERTAD1, SMC1A, RAB40B, NREP, UTP6, POLR1H, IPO7, HEY2, TCF7L1, CHM, P4HB, SMARCE1, MRPS18A, MRPS7, PAK1, NAT8, CTR9, MAGED1, RPL21, GOLM1, AP5M1, CCT8L2, SUCLA2,
USP13, RBM26, NCBP2, GAL, KPNA4, GCA, CDC23, ERH, GSTP1, ODZ3, NHP2, MFAP2, MTMR7, IGSF1, EZH2, CCDC121, CA14, KNSTRN, DARS1, SACK1D, APTX, ZNF317, CPSF4, LRRC20, ZMYM1,
ID3, ERMAP, LMAN1L, RABGGTB, SEC24A, SSRP1, HMGCS1, B4GALT4, ANKRD7, ARL14, ZIC3, BLTP1, ATP6V0A2, TIPIN, CHD9, RPS24, SMC6, ADGRV1, TBCE, FNBP1L, LSM6, ACIN1, APBB2, BLOC1S1, CENPH,
CARS1, PIK3C2A, ERCC6L, PRMT5, PPCDC, CDK2, PPFIA1, IL36B, SDAD1, ZNF638, CDX2, FUS, PRDX1, IFT80, SLC39A14, FADS2, TIGAR, FXN, STX6, NUP205, ZNF254, PGAP2, OXSR1, ACLY, UACA,
PGAM1, RALGPS2, DDX1, IVNS1ABP, UTF1, ZNF695, CENPU, DPH5, EFCAB14, PRKY, LTBP1, MRPL11, RND2, CYP19A1, KCNQ5, TOMM22, IMPDH2, POLR2F, XPOT, SLX1B, ZNF146, RARRES2, CACHD1, NUSAP1, VCP,
SKP2, MALT1, UFL1, CNTLN, LMNB2, GART, CBX3, PIAS2, SERPINA4, NELFA, ANP32CP, NRP2, SEC24B, KRT19P2, SMUG1, ARF6, SS18L2, USP10, REG1B, SLC39A10, GCNT3, CRLF1, COPS4, CREB3L3, ZNF222,
PCDHB2, ATP2A2, ADAM10, CEP70, RRP15, TBC1D31, UBE2D1, THOC7, POU4F2, FNDC3B, SLC26A6, LMAN1, C9orf40, PTPN12, GORAB, OLFML3, DDB2, MTHFD2, CHAF1B, CDH2, UCN, CSE1L, NCR2, NDN, ATRX,
PTPRH, ALOX15, SCFD1, GAN, RPL15, ZNF398, PDCD2, PTTG1, RPL12, MRPS2, PITX2, BYSL, TRAF4, PAK1IP1, FGB, CHST8, MYRIP, SP4, HROB, UGP2, WNT5A, ARMCX5, TARDBP, YTHDF3, CSTF2,
TUBB2A, GTF2IRD1, PLK4, NIF3L1, CTSC, TRIM28, ZNF117, TGIF2, SRSF1, RBM28, AGPAT4, WAPL, ALG6, FGF5, RPS9, PIGK, CDH3, REXO2, HAT1, PFKFB3, MCM3, POLR2G, ZNF280C, ORC2, EMC2,
ZIC2, PSMB7, KIF13A, ACTN3, CLDN6, NUP133, QPRT, TGM6, CLMP, PRRC2C, GALNT7, GPR176, PTGR1, PAPSS1, PPP4R3A, KYAT3, RBBP4, IFT81, DPP3, RPS29, BET1, BRCC3, CAND1, ZMYM3, RPAP3,
NAV2, TDP1, CXADR, NAP1L1, CPSF7, GFPT1, THAP9, VPS8, AGTPBP1, SEC61A1, GNB4, EIF4H, ZNF195, SPTLC1, AHCYL1, AGTRAP, IFITM1, ZNF267, NVL, JADE3, ABRACL, CHTF18, TALDO1, YARS1, RPS13,
TRIP10, GPD1L, TMEM126B, SPAG9, NUP107, TFAP2A, INAVA, AGK, CKS1B, LRCH2, ANGPTL1, HEATR6, NUP155, ZNF614, SRD5A1, FOXO3B, CDCP1, SEMA5B, SIRAL1, MTMR2, VCL, BORA, ELOA, LRRC59, LMAN2,
RPL35, EDEM3, TFAP2D, ENOX2, RPS6KA3, SSBP1, KIF22, POMP, POLR1E, TRIAP1, TAF7, TYR, RPLP0, HSP90B1, TNNT1, PRMT1, CDK1, KRTAP1-1, ANK2, HAPLN1, TRIB1, CCZ1B, ST6GAL1, MTFP1, MYEF2,
ZNF606, NDUFA12, MYBL2, MRPL50, MGST1, PPP1R8, LGI1, CCNC, C2CD5, NIN, TMEM14C, WDR11, YWHAE, ALDH7A1, CEP68, COL23A1, GCNT2, PCNA, ADSL, PLK1, SIRPA, ZNF189, SIRT6, RAD21, ZFR,
PSMD5, COL18A1, DUSP4, ANKRD17, ADNP, ZNF710, ZNF268, ROR1, LTB, CLDN7, RPP25, TBCD, CHD8, SLC7A5, SPRR1B, S100A4, AIMP1, PROSER1, TRO, PMEL, RHCE, NCBP3, SERPINH1, XRN2, GTF2I,
HSPA4, MATN2, GAPDH, PNPO, ALDH18A1, LIN7A, PPP2R5E, ESF1, MIR3187, CHML, AP1M2, CDC20, ITSN2, PRG2, LARS1, CHD1L, OIP5, RB1CC1, AC104304.1, RAD18, CYB5B, RANBP1, KIAA1328, RAB9A, UBXN2B,
DUSP6, NPM3, POLR3G, SHC1P1, COA4, API5, NOAZFP, GNA13, FXYD5, LGR4, POU5F1, EFNA4, NSD1, LRIG2, SMO, KHDRBS2, G0S2, NUP93, STRAP, ZNF277, SFRP2, HOXC9, GUCY1A1, LIN37, NUDT1,
ERCC2, PRDX4, ENTREP1, MASP1, RBBP7, ITM2C, AURKA, KEL, TRIM45, PTBP1, TEX10, LRP8, EIF4EBP2, ECEL1, MARCHF7, TXN, MRPL19, POLI, EIF4A1, VAPB, SNX5, POU2F2, COG4, NAA50, TPP2,
EXOSC3, SMC4, UBA5, BZW2, IDO1, TCERG1, KIF4A, PTPN13, OTUB2, MTREX, HDAC2, PRSS8, ATAD5, ARID1A, RBMX, MCOLN3, HCCS, TXNL1, PTPN11, KIF20A, SLITRK4, LTN1, MARS1, KIF21A, TMX1,
PDPN, DPYSL2, ARHGAP5, NAA25, ASPHD1, GNRH2, METTL9, LDHB, DNAJB5, ARMC8, DLG1, PANK3, PRKAG2, COL4A5, GMFB, RPAP1, H4C15, THUMPD1, PPWD1, TNRC6A, NEMP1, MYL7, RBM39, CTSV, WDR12,
SREK1, SCYL2, RPL36AL, HELLS, FRA10AC1, UQCRB, GPC4, CENPA, UBE2E3, ZNF266, PRICKLE4, RPL6, RPS16, ATP5PO, POLA1, PTGES3, GHSR, FGF13, NRBP2, ACTA1, RPF1, AP1AR, ZNF302, MPZL2, EHMT1,
WDR75, CASK, EEF1B2, NMRK2, CARHSP1, IDI1, PKN2, PHF21A, B4GALT2, MTMR4, B9D1, RPL3L, RYR1, CCT5, EPHX3, TGS1, RPP30, GALNT12, SMARCD1, NTHL1, STIP1, PAK3, AURKB, USP28, BUB1,
IRAK2, HMGB2, FOXO4, TPI1, TLK1, TNPO3, FGFR1, HOXD13, CD200, ZNF219, ENTPD7, PFAS, LYPLA2, CBLC, OR51E2, GLO1, DCPS, ELOVL5, WDR43, IQGAP1, AKAP12, ARID2, PSMB2, ZC3H13, RPSA,
NDUFS4, LAPTM5, RPL29, PNPLA8, NDE1, COL19A1, EXOSC5, RASA1, FNTA, MTOR, DNAJB6, EDEM2, RAI14, ADH5, NASP, MFGE8, DEXI, STRBP, LRRC42, MAP3K11, MRPL37, OXA1L, DNAH11, DDX28, SLC39A7,
HNRNPA1, FUT9, GULP1, PPIL4, ESD, BAHD1, GNA11, PTGFRN, RECQL, EIF2B3, TNFRSF10B, PROM1, PBRM1, LSM14A, DIMT1, MYB, GLMN, FIGNL1, PDSS2, H2AX, PHB2, NGLY1, SLC35A1, GOLGB1, TMEM258,
ILF2, SIX1, ACTL6A, PRODH, PANX1, AL603926.1, PSMD13, TIAL1, CASP3, RPL10, NDUFAB1, GNL3, TFB1M, MAEL, RPS3A, CTH, CERT1, MRPL40, NDUFAF4, SEC23A, CBX2, MAOA, ANKRD12, RBM11, NDUFV2,
WDFY1, MAPK4, SIX6, PMF1, XPO7, YLPM1, PUS7, GPN1, AKAP9, AEN, PGD, TKT, PPIL1, TRPA1, MAB21L2, TUB, PDP2, YES1, STEAP3, GPR21, POLR3E, ZNF322P1, SNX6, UCP1, TSC1,
GBA1, BTNL3, DLAT, KCNE2, NOP16, USP46, STIL, PARM1, ZNF217, FZD10, MTHFD1, HARS2, ADCY8, USO1, KMT2C, AFDN, ARMC9, ID1, MCM2, FSTL1, IRF3, SEMA6A, MMS19, ZC3H15, IGKV2OR22-4,
SRSF10, FZD7, SLC38A2, SOX2, POLR1C, TRIM33, KLC1, MTARC1, UQCRH, SHROOM3, KAT2A, UGGT1, CENPF, AHDC1, RP11-195F19.10, INTS13, KHDC4, CNOT2, RCN2, CAPN7, NUDT21, DDX3X, BTNL8, NAE1, HDLBP,
GRAMD1A, DNMT3B, RAD54B, JMJD6, CNN3, GDF11, IGDCC4, CDC7, EXOC2, CTNNA1, IGF2BP2, ACTC1, UBE2K, TAOK3, OLA1, CDYL, MOB1A, MRPL32, OR10H1, AGPS, CCDC14, MUTYH, RBM47, PCCA, CDKAL1,
CCND1, FXR1, DNAJC13, XPO5, DNMT3A, PRDM14, KPNB1, XPO4, ANLN, MAP3K13, ZNF442, RFC3, RTCB, SOCS2, ALCAM, COL1A2, PUDP, CDA, CCDC93, MACROH2A2, ENPP4, SLBP, ANKRD1, DDX39B, TERF1,
ENSA, EML4, NT5C, SCRN1, VTA1, TCTN3, YWHAZ, TNPO1, GPATCH2L, FUBP3, RGP1, RPL18, SPAG5, MIPEP, GLA, CAPZA1, TOP2B, NEDD4L, RSL24D1, PFN1, COL8A1, CLNS1A, NME4, PRDX6, MICAL1,
TTC4, FAT1, MRPL42, DCLRE1A, HMGN2, ENY2, MCM5, RPS4X, PLEKHG2, E2F3, SPRED1, EXOSC7, POU2F1, SLC35D2, HOMER1, ZNF207, TEAD4, FASN, WDR3, FOXM1, HMGA1, SPAST, HMGCR, PHF7, F7,
SRGAP2, SRPX2, TXLNG, ARID3A, XRCC5, FGF4, AP1G2, GALNT3, NIPBL, NUCLEOLIN, BIRC6, HDGF, EIF3K, EHMT2, RPS27A, EEF1A1, PABPC4, RPL10A, ANKRD13B, KNOP1, MIXL1, HEATR1, HOXA3, CUL2, EIF2S1,
IGSF3, PARPBP, RRM2, CEBPG, NLGN1, XRCC6, PPAT, ATG5, RIMKLB, RPL31, BLOC1S4, TMED2, UTP11, CTPS2, TAS2R8, PIP, FBL, PYGL, UBE2N, MIS18A, RPS5, DHX29, LAMB1, USP53, ADAMTS6,
PGM3, WDR18, RFWD3, UCHL5, SLC16A2, DCP2, SEPHS1, TGFBI, MCM4, TFPI2, CTBP2, FIG4, NUFIP2, IGF2BP3, TYMSOS, CSRP2, EIF4A2, DNAJC8, STAU2, KLF10, HIF1A, TFAM, MIF, SEM1, PTTG1IP,
HAND1, FANCI, AMBP, ZNF24, WDR1, AKR1A1, PPIAL4C, CKS2, RAB18, STAG1, MAGOH, SMARCAD1, ZMYM2, NUDT2, SUMO2, FUT4, RPL9, CHST4, MRE11, SRP54, RRN3, GALNT1, POSTN, FANCL, ZNF607,
KHDRBS1, FIRRM, BMF, NPAS1, AC093799.1, YTHDF2, RPRD1A, TTF2, NIPSNAP1, EIF4E2, PPP2R3B, ZWILCH, NSL1, CHAF1A, IRF7, ZNF135, RNF167, GPC3, GARS1, HSPD1, SMS, NCKAP1, DUSP12, EFNB2, KDM2B,
CD9, ARHGAP12, TUT4, CPAP, FOXD1, IGFBP2, DDX50, BMP2K, EXTL3, AFP, PDHA1, MRPS27, NOLC1, MN1, LSR, GRK5, ZFPM2, MIS18BP1, RPS23, RCC1, LAPTM4B, GDF15, COL6A3, LEFTY1, GP1BA,
RPS21, CNTNAP2, GTF3C4, COPS3, IKZF3, HNRNPF, TRMT1, KPNA2, PGGT1B, PGAP1, RBP3, FANCD2, FOXD2, GPR143, CDK8, RPL18A, RABEP1, CHD1, AP4M1, PDGFA, BCAR3, GRM7, MMP13, NARS1, ZNF257,
NUP37, RPL30-AS1, PLCB4, TLE4, KPNA3, MRPS28, EPC2, SLC35A5, RPL3, RPLP1, PDCD10, PROX2, ZSCAN16, MAPKAP1, CCNB2, AIDA, MTERF3, FANCG, RPL23A, P3H1, TPT1, DSN1, SIKE1, RAB5A, EOMES,
VEZT, STX7, CEP55, MYL12A, TRMT11, CKAP2, LSM7, MAPKAPK5, MLEC, TCOF1, ALPL, ARHGAP21, ATXN10, DLGAP5, ATP1B3, SSB, NUP160, CYFIP1, HLTF, LYPLA2P1, AADAT, DENND10, GRID2, IL1RAPL1, SNRPD2,
FOXL1, NME1, TK1, MTRES1, STXBP3, NEXMIF, RPL38, RACGAP1, ANKRD13C-DT, ELOVL1, COL9A1, ITGB5, OSTC, RNF138, HSPA8, RESF1, PPA1, COCH, MRPS25, MEST, PTRH2, IKZF2, PREX2, OCLN, PRKX,
EIF3L, BORCS8-MEF2B, CLIC1, HSPA5, NUCKS1, FAM120C, TMEM186, ACAP2, TNFRSF10D, BMS1, ANK3, STK24, DKC1, CENPK, CHMP2B, TRMT10C, SLC4A1, EIF5B, SYN3, BEND3, ERP29, CDC123, COPS6, CBR4, ELAVL2,
NUDT5, DNAJC2, NOL11, LIN28A, SLC6A15, SRP72, RIOK2, WDR74, C9orf72, RPL19, SRI, NAA16, EEF1E1, BMP7, COL20A1, METTL5, DLG3, ZNF7, PARP4, AC012652.1, NFE2, PSMA4, POU4F3, FUBP1, PTPRK,
INTS8, SIX4, PDAP1, SDCCAG8, HSD17B10, DHX35, CCL17, COL4A1, PEX1, CLP1, GCLC, MC2R, SHMT2, IMPA1, MAP3K4, MRPL15, AMT, ARID1B, DTL, KB-1995A5.13, XPO1, BUB3, SNRPA, NOP10, AFG3L2,
TFAP2C, DGKQ, DDOST, PLGRKT, SUMO1, GALNT10, MYL4, RAB26, COQ3, TGIF1, FZD8, C5orf22, HIC2, SC5D, MAIP1, DDX21, CD2AP, EIF3E, PAWR, MID1, MORF4L1, ELOVL6, TULP4, PLEKHJ1, FZD5,
RAD51AP1, EIF3M, KLHL31, IKZF5, CCAR1, PTPN2, CHST11, NDUFB11, PYCR1, TROAP, NUP85, SMAP1, ADAM12, PHGDH, FRAT2, CHST10, ELP1, UBE2T, FBXO11, GLI2, MSH2, HNRNPH3, CHST6, CDH20, TMEM167A,
ZCCHC8, DSP, ADGRG2, PNISR, PCDHAC2, DDX55, LARP7, KCTD2, GTF2H3, FOXA3, KLKB1, ASF1A, CDC14B, BIRC5, SLC41A3, RAB8B, CD46, KCNMA1, SOX15, HSPA14, EBF2, NUDC, ACP1, RNGTT, HNRNPR,
NXN, CCT3, GPR50, TFRC, CCKBR, VASH2, KIF2C, SRSF7, SCAF11, ME2, PLOD2, CDKN1B, FOSL1, PTPRG, CTDSPL2, PNO1, HMGN3, FBXO5, SACS, DCAF13, CHORDC1, TMEFF1, H3C12, NETO2, PDIA6,
OBI1, ARL4D, EIF2B1, ROBO1, ZNF12, DPAGT1, SEC11A, PXDN, ITGAV, AC008073.5, DLGAP2, IL6ST, NCAPG2, AGGF1, EXOC6, MSH5, ARMC1, NEDD4, UBE2C, SET, CDK16, TSPAN6, PLA2G3, NOP56, STC1,
MAPRE1, CKAP5, NECAB1, RRP9, ZNF74, MAP4K4, SNRPB, ZNF71, BCAS2, DSG2, FOXD3, TENT4A, SOCS6, DHX36, TMPO, TAF1D, HNRNPAB, SAMM50, RMI1, SDHAF3, IBTK, ELP4, EPCAM, IFRD1, ENAH,
ARAP3, PRPS1, TUBB6, ADK, PSMB6, PRKDC, OSBPL9, COL12A1, NCALD, VRK2, JADE1, OGA, WNT3, TIMELESS, NUS1, PWP1, AK5, PCGF2, FEM1B, PPP1R3B, ADGRL2, SAR1A, FBXL17, ZNF3, HAUS4,
PSMD11, MYO1E, PIM1, AARS1, ATP11A, MSH6, MAN2A1, ARG2, SOX21, PIM2, RADIL, ASNS, TUT7, MAZ, ADD2, BCOR, DNM1L, PAM16, PSMA2, MRPS31, M6PR, IPO5, ZDHHC17, FOCAD, PRPF39,
UTP14C, UBA1, TRAP1, SCAMP1, BBS9, ATF4, RNF20, ABCE1, ELOC, CRABP1, ABCG8, FZD3, DDX10, CDK5RAP2, CAPN1, HAUS6, FLAD1, RPP40, RFX7, SLC1A7, COL5A2, VRTN, PAFAH1B3, CER1, BRIX1,
ZNF496, TIA1, NUP50, FASTKD1, ILF3, CDH1, RPL14, AGL, MAP7D3, ROCK1, CCNL1, ICE2, RAD50, RPA3, H2AZ2, ZMYM4, TOM1L1, CCT2, AQP9, CTTNBP2NL, VIRMA, OR51A1P, AP2S1, P3H3, HPS3,
SH3D19, POT1, GSPT1, HHIP, VILL, MRPL23, OTUD6B, SIX3, SERBP1, CNMD, ZHX2, INTU, NCK1, RAB25, PPP2CA, CHMP2A, RPL24, TTC27, TAF9, UNG, GDI2, RFC5, ACVR2B, IGF2BP1, MDK,
CIAO1, DDX46, GON4L, ANAPC5, WASHC4, ENPP1, CLDN14, SLC7A4, NES, PSMB3, EIF3D, GMNN, ERI1, PALD1, GPC6, NACA2, EIF4EBP1, DDX27, CD59, CILK1, MRPL30, SIRT1, BMPR1A, DAP3, RPA1,
DDX11, ZCCHC10, FEN1, EEF1G, SLC25A13, RPS18, CTTNBP2, NDC80, MRS2, SPC25, NBN, ZNF684, HSBP1, VENTX, MYC, KRT8, CDV3, OPRD1, RRP1B, EDIL3, STIM1, PIF1, EFL1, CHST15, FGR,
RGS17, ZNF23, KRT18, ZNF691, ARR3, HMGB1, ACSS3, MAK16, HTR1D, SUB1, PCF11, EIF4G1, PARP8, RAB3B, PTK2, TOMM40, MAPK9, TMEM54, PRKD2, SNRNP200, PIK3CB, CLDN9, SUPT16H, N4BP1, SLTM,
KCNN2, HMBS, SLC25A5, FBXO21, HSP90AB1, CNKSR1, ZNF43, DUX4, SFMBT2, DBN1, SMC2, AC093158.1, LEFTY2, PDK1, RAVER2, ZNF334, MAP4, KNTC1, NIPSNAP2, METAP1, EP400, SLC25A6, SNRPD1, WDCP, PRKCI,
TRAPPC13, NELL2, PLS1, MYO19, EDA2R, TRA2A, POLD2, TAX1BP1, PDIA3, TAF5, TUBB, PSMD7, ZXDC, SLC1A5, SNF8, RPL35A, CLINT1, PANK2, EXD3, INTS2, XRCC3, KIF20B, DLG5, UNC45A, TBC1D23,
SLAIN2, PAXIP1, PAPPA2, ZBTB21
